Gene group: Set domain lysine methyltransferases (SET)
Species: Drosophila melanogaster
Database: FlyBase gene groups
Identifier: FBgg0000274
Parent terms: subgroup of Protein-lysine n-methyltransferases (KMT)

Members (15):
- ash1 (absent, small, or homeotic discs 1)
- CG33230 (uncharacterized protein)
- CG4565 (uncharacterized protein)
- E(z) (Enhancer of zeste)
- egg (eggless)
- G9a (G9a)
- Hmt4-20 (Histone methyltransferase 4-20)
- NSD (Nuclear receptor binding SET domain protein)
- Set1 (SET domain containing 1)
- Set2 (SET domain containing 2)
- Set8 (SET domain containing 8)
- Setd3 (SET domain containing 3)
- Su(var)3-9 (Suppressor of variegation 3-9)
- trr (trithorax-related)
- trx (trithorax)
